# H3K79me2_CH12.LX_mm9_1 (part 2 of 2)

Organism: Mus musculus (genes given as human orthologs)
Source: Harmonizome dataset ENCODE Histone Modification Site Profiles
Set type: histone modification site profile
Association: gene-histone modification site profile associations by modification of histone near gene in cell line
Measurement: histone DNA-binding by ChIP-seq

Genes, continued:
NAA30, NAA35, NAA38, NAA50, NAA60, NABP1, NAE1, NAF1, NAGPA, NAIF1, NAIP, NANP, NAPG, NARS2, NAT10, NBAS, NBN, NCAPD2, NCAPD3, NCAPG, NCAPG2, NCBP1, NCBP2, NCBP3, NCF2,
NCF4, NCK2, NCKAP1L, NCLN, NCOA5, NCOR1, NCSTN, NDC1, NDC80, NDE1, NDOR1, NDRG3, NDUFA1, NDUFA10, NDUFA11, NDUFA13, NDUFA2, NDUFA5, NDUFA6, NDUFA8, NDUFA9, NDUFAF1, NDUFAF2, NDUFAF3, NDUFAF4,
NDUFAF5, NDUFAF6, NDUFAF8, NDUFB11, NDUFB2, NDUFB3, NDUFB4, NDUFB5, NDUFB6, NDUFB8, NDUFB9, NDUFC2, NDUFS1, NDUFS2, NDUFS3, NDUFS4, NDUFS5, NDUFS6, NDUFS7, NDUFS8, NDUFV1, NDUFV2, NDUFV3, NECAP2, NEDD8,
NEDD9, NEIL3, NEK2, NEK7, NEK9, NELFA, NELFB, NELFCD, NELFE, NEMF, NEMP1, NEMP2, NET1, NEU3, NEURL4, NF1, NF2, NFAT5, NFATC2, NFATC2IP, NFATC3, NFIC, NFKB1, NFKBIA, NFKBIB,
NFKBID, NFRKB, NFS1, NFU1, NFXL1, NFYA, NFYB, NGDN, NGLY1, NHLRC2, NHLRC3, NHP2, NIF3L1, NIN, NINJ2, NIP7, NIPA2, NIPAL3, NIPBL, NIPSNAP1, NIPSNAP2, NIT1, NIT2, NKAIN1, NKAP,
NKIRAS1, NKIRAS2, NKRF, NKTR, NLE1, NLN, NMD3, NME3, NME7, NMNAT1, NMNAT3, NMRK1, NMT1, NMT2, NNAT, NOA1, NOAZFP, NOC3L, NOC4L, NOCT, NOD2, NOL10, NOL11, NOL12, NOL6,
NOL7, NOL8, NOL9, NOM1, NONO, NOP10, NOP14, NOP16, NOP2, NOP58, NOP9, NOPCHAP1, NPAT, NPC1, NPC2, NPEPL1, NPLOC4, NPM1, NPM3, NPRL2, NPRL3, NPTN, NR1H2, NR2C1, NR2C2AP,
NR3C1, NR4A2, NRAS, NRBF2, NRBP1, NRDC, NRDE2, NRROS, NSA2, NSD2, NSD3, NSFL1C, NSL1, NSMAF, NSMCE2, NSMCE3, NSRP1, NSUN3, NSUN4, NSUN5, NSUN6, NT5C, NT5C3A, NT5DC1, NT5M,
NTMT1, NUBP1, NUBP2, NUCB1, NUCLEOLIN, NUDCD1, NUDCD2, NUDT2, NUDT21, NUDT22, NUDT5, NUDT6, NUDT9, NUF2, NUFIP1, NUMA1, NUMB, NUP107, NUP133, NUP153, NUP155, NUP188, NUP205, NUP214, NUP35,
NUP37, NUP42, NUP43, NUP50, NUP54, NUP58, NUP88, NUP93, NUP98, NUS1, NUSAP1, NVL, NXPE3, NXT1, OARD1, OAZ1, OAZ2, OBI1, OCIAD1, ODAD3, ODF2, ODF2L, ODR4, OGFOD1, OGFOD2,
OGFR, OGT, OIP5, OLA1, OLFML3, OPA1, OPA3, OPTN, ORAI3, ORC1, ORC2, ORC3, ORC4, ORC5, ORC6, ORMDL1, ORMDL2, ORMDL3, OS9, OSBP, OSBPL11, OSBPL7, OSBPL8, OSER1, OSGEP,
OSGEPL1, OSGIN2, OSM, OST4, OSTC, OSTF1, OSTM1, OTUB1, OTUD4, OTUD7B, OTULIN, OVCA2, OXA1L, OXLD1, OXNAD1, OXSM, OXSR1, P2RY10, P4HA1, P4HB, PA2G4, PABIR1, PABPC1, PABPN1, PACC1,
PACRGL, PACS1, PACSIN2, PAF1, PAFAH1B1, PAFAH1B2, PAICS, PAIP2, PAIP2B, PALB2, PALS2, PAM16, PAN3, PANK2, PAOX, PAPOLG, PARD6G, PARG, PARK7, PARN, PARP11, PARP14, PARP2, PARP4, PARP9,
PARPBP, PARS2, PARVG, PATL1, PAXIP1, PBDC1, PBK, PBRM1, PBX2, PBXIP1, PCBP1, PCCA, PCED1A, PCF11, PCGF3, PCGF6, PCID2, PCIF1, PCK2, PCLAF, PCM1, PCMT1, PCMTD1, PCMTD2, PCNA,
PCNP, PCNX3, PCSK7, PCYT2, PDCD1, PDCD10, PDCD11, PDCD2, PDCD2L, PDCD5, PDCD6, PDCD7, PDCL, PDCL3, PDE12, PDE3B, PDE7A, PDF, PDHA1, PDHB, PDHX, PDIA6, PDIK1L, PDK3, PDLIM5,
PDP2, PDPK1, PDRG1, PDS5B, PDSS1, PDSS2, PDXDC1, PDZD11, PDZD8, PEA15, PEAK1, PEBP1, PEF1, PELI1, PELO, PER1, PER2, PET100, PET117, PEX1, PEX10, PEX11B, PEX13, PEX14, PEX16,
PEX19, PEX2, PEX3, PEX5, PEX6, PEX7, PFDN1, PFDN2, PFDN5, PFDN6, PFKM, PFKP, PGAP1, PGBD1, PGD, PGM2, PGM3, PGP, PGPEP1, PGRMC1, PGRMC2, PHAF1, PHB1, PHC3, PHF10,
PHF13, PHF14, PHF2, PHF20L1, PHF21A, PHF23, PHF3, PHF5A, PHF6, PHF7, PHF8, PHIP, PHKB, PHKG2, PHLDA1, PHLPP1, PHLPP2, PHPT1, PHTF1, PHTF2, PHYKPL, PI4K2A, PI4K2B, PI4KA, PI4KB,
PIAS1, PIAS2, PIAS3, PIBF1, PICALM, PIDD1, PIF1, PIGA, PIGB, PIGC, PIGF, PIGG, PIGH, PIGK, PIGL, PIGM, PIGN, PIGO, PIGP, PIGQ, PIGS, PIGT, PIGU, PIGW, PIK3AP1,
PIK3C2A, PIK3C2B, PIK3C3, PIK3CA, PIK3CG, PIK3R2, PIK3R4, PIK3R6, PIKFYVE, PIM1, PIM2, PIM3, PIN4, PINX1, PIP4K2A, PIP4K2C, PIP4P1, PIP5K1A, PISD, PITHD1, PITPNA, PITPNB, PITPNM1, PITRM1, PJA2,
PKD1, PKD1L3, PKM, PKMYT1, PKN2, PKNOX1, PLA2G12A, PLAA, PLAG1, PLAGL2, PLBD2, PLCG1, PLD3, PLD4, PLEKHA3, PLEKHA4, PLEKHB2, PLEKHH3, PLEKHJ1, PLEKHM2, PLEKHM3, PLEKHO1, PLIN3, PLK1, PLK3,
PLK4, PLOD3, PLP2, PLPBP, PLPP1, PLPP5, PLRG1, PLSCR1, PLXNA1, PMAIP1, PML, PMM2, PMPCA, PMPCB, PMS1, PNISR, PNKD, PNKP, PNN, PNO1, PNPLA8, PNPT1, PNRC2, POC1A, POC5,
POFUT1, POFUT2, POGLUT1, POGZ, POLA1, POLA2, POLB, POLD1, POLD2, POLDIP2, POLDIP3, POLE, POLE2, POLE3, POLE4, POLG, POLG2, POLH, POLI, POLK, POLL, POLN, POLQ, POLR1A, POLR1B,
POLR1C, POLR1D, POLR1E, POLR1F, POLR1G, POLR1H, POLR1HASP, POLR2B, POLR2C, POLR2D, POLR2E, POLR2F, POLR2G, POLR2H, POLR2J, POLR2K, POLR2L, POLR3A, POLR3C, POLR3E, POLR3F, POLR3G, POLR3H, POLR3K, POLRMT,
POM121, POMGNT1, POMK, POMT2, PON2, POP4, POR, POT1, POU2F1, PPA1, PPAN, PPARD, PPAT, PPFIA1, PPFIBP2, PPHLN1, PPIA, PPIB, PPID, PPIE, PPIF, PPIG, PPIH, PPIL2, PPIL3,
PPIL4, PPIP5K2, PPM1F, PPM1K, PPM1M, PPME1, PPP1R10, PPP1R11, PPP1R12A, PPP1R14B, PPP1R15A, PPP1R16A, PPP1R21, PPP1R7, PPP1R9B, PPP2R1B, PPP2R2D, PPP2R3C, PPP2R5A, PPP2R5E, PPP3CA, PPP3CB, PPP3CC, PPP4R1, PPP4R3B,
PPP6R2, PPP6R3, PPWD1, PQBP1, PRAF2, PRAMEF8, PRC1, PRCC, PRCP, PRDM15, PRDM2, PRDM4, PRDX2, PRDX3, PRDX4, PRDX5, PREB, PRELID1, PRELID3A, PRIM1, PRIMPOL, PRKAA1, PRKAB1, PRKACA, PRKACB,
PRKAG1, PRKAR2A, PRKCA, PRKCI, PRKCSH, PRKD2, PRKDC, PRKRIP1, PRMT1, PRMT3, PRMT5, PRMT6, PRMT7, PRMT9, PRORP, PROX2, PRP4K, PRPF3, PRPF31, PRPF38A, PRPF38B, PRPF4, PRPF40A, PRPF6, PRPS1,
PRPS2, PRPSAP1, PRPSAP2, PRR11, PRR13, PRR3, PRRC1, PRRC2A, PSAT1, PSEN2, PSENEN, PSKH1, PSMA1, PSMA2, PSMA4, PSMA5, PSMA6, PSMB1, PSMB2, PSMB4, PSMB5, PSMB6, PSMB7, PSMB8, PSMC1,
PSMC2, PSMC3, PSMC4, PSMC5, PSMC6, PSMD1, PSMD10, PSMD11, PSMD13, PSMD14, PSMD2, PSMD4, PSMD5, PSMD6, PSMD7, PSMD9, PSME1, PSME2, PSME3IP1, PSME4, PSMF1, PSMG1, PSMG2, PSMG3, PSMG4,
PSPH, PTAR1, PTBP2, PTBP3, PTCD1, PTCD2, PTCD3, PTDSS1, PTDSS2, PTEN, PTGER4, PTGES3L, PTGR2, PTGR3, PTK2B, PTMA, PTP4A1, PTP4A2, PTPN11, PTPN23, PTPN4, PTPN7, PTPN9, PTPRA, PTPRC,
PTPRCAP, PTPRS, PTPRVP, PTS, PTTG1, PTTG1IP, PUM2, PUM3, PURA, PURG, PUS1, PUS10, PUS3, PVR, PWP1, PWP2, PWWP2A, PXK, PXMP2, PXN, PYCR2, PYGB, PYGO2, PYROXD1, QARS,
QKI, QPCTL, QRICH1, QRSL1, QSER1, QTRT1, QTRT2, R3HCC1L, R3HDM1, R3HDM2, R3HDM4, RAB11A, RAB11B, RAB11FIP1, RAB14, RAB18, RAB1B, RAB22A, RAB23, RAB24, RAB27A, RAB28, RAB2B, RAB30, RAB3GAP1,
RAB3GAP2, RAB40C, RAB4B, RAB5A, RAB5B, RAB5IF, RAB6A, RAB7A, RABEP1, RABEP2, RABEPK, RABGAP1, RABGAP1L, RABIF, RABL3, RABL6, RAD1, RAD17, RAD18, RAD23A, RAD50, RAD51AP1, RAD51B, RAD52, RAD54B,
RAD54L, RAD54L2, RAD9A, RAD9B, RAE1, RALA, RALBP1, RALGAPB, RALGPS2, RAMAC, RAN, RANBP10, RANBP2, RANBP6, RANGAP1, RAP1A, RAP1B, RAP1GDS1, RAP2C, RAPH1, RARS2, RASA1, RASA3, RASAL3, RASSF6,
RB1, RB1CC1, RBAK, RBBP4, RBBP5, RBBP6, RBBP7, RBFA, RBIS, RBM10, RBM14, RBM15, RBM15B, RBM18, RBM19, RBM22, RBM25, RBM27, RBM28, RBM3, RBM34, RBM39, RBM4, RBM41, RBM42,
RBM43, RBM45, RBM48, RBM4B, RBM6, RBM7, RBM8A, RBMX, RBMX2, RBMXL1, RBSN, RC3H1, RC3H2, RCBTB2, RCCD1, RCE1, RCL1, RCOR1, RCSD1, RDH11, RDH14, RECQL, RECQL4, RECQL5, REEP3,
REEP4, REL, RELA, RELB, RELCH, RELL2, REPS1, RERE, RETREG2, REV3L, REX1BD, REXO4, RFC1, RFC3, RFC4, RFK, RFNG, RFWD3, RFX3, RFX7, RFXANK, RFXAP, RGL2, RGMB, RGP1,
RGS13, RHBDD1, RHBDD2, RHEBL1, RHNO1, RHOB, RHOBTB2, RHOF, RHOQ, RHOT2, RIC1, RIC8A, RIC8B, RICTOR, RIF1, RIMOC1, RIN3, RINT1, RIOK1, RIPK1, RIPK2, RIT1, RITA1, RLF, RLIM,
RMC1, RMDN1, RMDN3, RMI1, RMND1, RMND5A, RMND5B, RMP64, RNASE6, RNASEH1, RNASEH2A, RNASEH2B, RNASEH2C, RNASEK, RNF11, RNF111, RNF114, RNF115, RNF121, RNF123, RNF135, RNF138, RNF139, RNF14, RNF141,
RNF146, RNF149, RNF151, RNF166, RNF169, RNF170, RNF181, RNF185, RNF187, RNF19A, RNF19B, RNF2, RNF20, RNF214, RNF215, RNF24, RNF25, RNF31, RNF34, RNF38, RNF4, RNF40, RNF41, RNF43, RNF44,
RNF5, RNF6, RNF7, RNFT1, RNFT2, RNGTT, RNMT, RNPC3, RNPEP, RNPS1, RNU12, ROCK1, ROCK2, ROM1, ROMO1, RP2, RPA2, RPA3, RPAIN, RPAP1, RPAP2, RPAP3, RPF2, RPL10, RPL10A,
RPL12, RPL13, RPL13A, RPL14, RPL15, RPL17, RPL18A, RPL19, RPL22L1, RPL23, RPL26, RPL27, RPL27A, RPL28, RPL29, RPL31, RPL34, RPL35, RPL36A, RPL36AL, RPL37, RPL37A, RPL39, RPL4, RPL41,
RPL7, RPL7L1, RPL8, RPL9, RPLP0, RPLP1, RPLP2, RPP14, RPP25L, RPP30, RPP38, RPPH1, RPRD1A, RPRD1B, RPS11, RPS12, RPS13, RPS14, RPS15, RPS16, RPS18, RPS19BP1, RPS2, RPS20, RPS21,
RPS23, RPS25, RPS26, RPS27, RPS27A, RPS27L, RPS29, RPS3A, RPS4X, RPS5, RPS6, RPS6KA3, RPS6KA5, RPS6KB1, RPS6KB2, RPS8, RPS9, RPSA, RPUSD1, RPUSD2, RPUSD4, RRAGA, RRAGC, RRM1, RRM2,
RRN3, RRP1, RRP12, RRP15, RRP36, RRP8, RSBN1L, RSF1, RSL24D1, RSPRY1, RSRC1, RTCA, RTCB, RTEL1, RTF1, RTN4, RTN4IP1, RTRAF, RTTN, RUFY2, RUFY3, RUMY1, RUNDC1, RWDD1, RWDD2A,
RWDD2B, RWDD4, RXRB, RXYLT1, RYBP, S100A11, S100PBP, SAAL1, SAC3D1, SACK1E, SACM1L, SALL3, SAMD1, SAMD4B, SAMD8, SAMHD1, SAMM50, SAMSN1, SAMTOR, SAP130, SAP18, SAP30, SAP30BP, SAP30L, SAPCD1,
SAPCD2, SARAF, SARNP, SARS2, SART1, SASH3, SASS6, SAT1, SATB2, SAV1, SAXO2, SBF2, SC5D, SCAF1, SCAF8, SCAND1, SCAP, SCARNA13, SCFD1, SCFD2, SCLY, SCMH1, SCNM1, SCO1, SCPEP1,
SCRIB, SCRN3, SCYL1, SCYL2, SCYL3, SDAD1, SDCBP, SDCCAG8, SDE2, SDF2L1, SDF4, SDHA, SDHAF1, SDHAF2, SDHC, SDHD, SEC11A, SEC11C, SEC13, SEC16A, SEC22B, SEC23A, SEC23B, SEC24A, SEC31A,
SEC61A2, SEC61B, SEC61G, SEC62, SECISBP2, SECISBP2L, SEL1L, SELENOF, SELENOH, SELENOI, SELENOK, SELENOT, SELENOW, SEM1, SENP1, SENP3, SENP5, SENP7, SENP8, SEPHS1, SEPHS2, SEPSECS, SEPTIN1, SEPTIN10, SEPTIN2,
SEPTIN7, SERAC1, SERBP1, SERF2, SERINC1, SERINC3, SERINC4, SERP1, SERPINB6, SERPINB8, SERPINI1, SESN1, SESN3, SETD3, SETD5, SETD6, SETDB1, SETDB2, SETX, SF3A2, SF3A3, SF3B2, SF3B3, SF3B4, SF3B5,
SF3B6, SFPQ, SFR1, SFSWAP, SFT2D1, SFT2D2, SFXN1, SGF29, SGO1, SGPL1, SGPP1, SGSM3, SGTA, SGTB, SH2B1, SH3BGRL, SH3BGRL3, SH3BP5L, SH3KBP1, SH3RF1, SH3YL1, SHARPIN, SHC1, SHCBP1, SHISA8,
SHOC2, SHQ1, SIAH1, SIAH2, SIDT2, SIGLEC10, SIGMAR1, SIK2, SIKE1, SIMC1, SIN3B, SIPA1, SIPA1L1, SIRAL1, SIRPA, SIRT2, SIRT3, SIRT7, SIVA1, SIX1, SIX4, SKA1, SKA2, SKA3, SKAP2,
SKIC2, SKIC3, SKIC8, SKIL, SKP2, SLAIN2, SLAMF6, SLC10A7, SLC12A6, SLC15A3, SLC16A1, SLC16A13, SLC16A6, SLC17A5, SLC17A9, SLC18A1, SLC19A2, SLC1A3, SLC20A1, SLC20A2, SLC22A15, SLC23A2, SLC25A10, SLC25A12, SLC25A16,
SLC25A17, SLC25A2, SLC25A22, SLC25A25, SLC25A26, SLC25A29, SLC25A3, SLC25A32, SLC25A33, SLC25A36, SLC25A37, SLC25A39, SLC25A4, SLC25A40, SLC25A42, SLC25A44, SLC25A45, SLC25A46, SLC25A5, SLC25A51, SLC25A53, SLC29A3, SLC2A3, SLC2A6, SLC30A1,
SLC30A6, SLC30A7, SLC30A9, SLC31A1, SLC31A2, SLC33A1, SLC35A2, SLC35A3, SLC35A4, SLC35A5, SLC35B1, SLC35B4, SLC35D1, SLC35E1, SLC35E2A, SLC35G1, SLC36A4, SLC37A2, SLC37A3, SLC38A6, SLC38A9, SLC39A1, SLC39A10, SLC39A4, SLC39A6,
SLC39A7, SLC39A9, SLC3A2, SLC41A1, SLC43A3, SLC49A4, SLC4A1AP, SLC4A2, SLC4A7, SLC50A1, SLC52A2, SLC61A1, SLC6A6, SLC71A2, SLC75A1, SLC7A3, SLC7A6, SLC7A6OS, SLC9A7, SLC9A8, SLC9D1, SLF1, SLF2, SLFN12, SLK,
SLMAP, SLTM, SLU7, SLX4, SLX4IP, SLX9, SMAD2, SMAP1, SMARCA4, SMARCA5, SMARCAD1, SMARCAL1, SMARCC2, SMARCE1, SMC2, SMC3, SMC4, SMC5, SMC6, SMCO3, SMCR8, SMG5, SMG6, SMG9, SMIM12,
SMIM15, SMIM19, SMIM7, SMIM8, SMNDC1, SMPD4, SMS, SMU1, SMUG1, SMURF2, SMYD2, SMYD3, SNAI1, SNAP23, SNAP29, SNAPC3, SNAPC4, SNAPC5, SNAPIN, SNF8, SNHG1, SNHG12, SNHG3, SNHG5, SNHG6,
SNHG7, SNHG8, SNHG9, SNN, SNORA15, SNORA16A, SNORA17A, SNORA17B, SNORA19, SNORA21, SNORA23, SNORA24, SNORA26, SNORA28, SNORA2B, SNORA31, SNORA33, SNORA3A, SNORA41, SNORA44, SNORA47, SNORA52, SNORA5C, SNORA61, SNORA62,
SNORA64, SNORA65, SNORA68, SNORA69, SNORA70, SNORA74A, SNORA75, SNORA78, SNORA7A, SNORA81, SNORD100, SNORD103C, SNORD11, SNORD110, SNORD111, SNORD12, SNORD15B, SNORD17, SNORD19, SNORD1A, SNORD1B, SNORD1C, SNORD2, SNORD22, SNORD32A,
SNORD33, SNORD34, SNORD35A, SNORD35B, SNORD37, SNORD38A, SNORD42A, SNORD42B, SNORD45B, SNORD47, SNORD49A, SNORD4A, SNORD52, SNORD53, SNORD55, SNORD57, SNORD58B, SNORD61, SNORD65, SNORD66, SNORD68, SNORD69, SNORD7, SNORD70, SNORD72,
SNORD73B, SNORD82, SNORD87, SNORD88A, SNORD88C, SNORD91A, SNORD93, SNORD95, SNORD96A, SNORD99, SNRK, SNRNP200, SNRNP27, SNRNP35, SNRNP40, SNRNP70, SNRPA1, SNRPB2, SNRPC, SNRPD2, SNRPD3, SNRPE, SNRPG, SNW1, SNX1,
SNX12, SNX13, SNX17, SNX19, SNX2, SNX27, SNX4, SNX6, SNX8, SNX9, SOCS4, SOCS6, SOD2, SON, SOS1, SOS2, SOWAHC, SPAG5, SPAST, SPATA17, SPATA2, SPATA24, SPATA33, SPC24, SPC25,
SPCS1, SPCS2, SPDL1, SPECC1L, SPG11, SPG21, SPG7, SPI1, SPIN1, SPINDOC, SPNS1, SPOPL, SPOUT1, SPPL2A, SPPL2B, SPRED1, SPRING1, SPRTN, SPRYD3, SPRYD4, SPSB3, SPTLC1, SPTY2D1, SRA1, SRBD1,
SREK1, SREK1IP1, SRGAP2, SRGN, SRM, SRP14, SRP19, SRP72, SRP9, SRPK1, SRPK2, SRPK3, SRPRA, SRPRB, SRR, SRRD, SRRT, SRSF1, SRSF10, SRSF11, SRSF2, SRSF5, SRSF6, SS18L2, SSB,
SSBP1, SSBP4, SSH2, SSMEM1, SSNA1, SSR1, SSR2, SSR3, SSR4, SSRP1, SSX2IP, ST3GAL1, ST3GAL3, ST3GAL5, ST6GALNAC4, ST7, ST8SIA4, ST8SIA6, STAG1, STAM, STAM2, STAP1, STARD3NL, STARD4, STARD5,
STARD6, STARD7, STAT1, STAT2, STAT6, STEEP1, STIL, STK16, STK17B, STK25, STK35, STK36, STK38L, STOML1, STOML2, STRADA, STRADB, STRAP, STRBP, STRN, STRN3, STT3A, STUB1, STX11, STX12,
STX16, STX18, STX5, STX6, STX8, STXBP2, STXBP4, STXBP5, STYX, SUB1, SUCLA2, SUCLG1, SUCO, SUDS3, SUFU, SUGCT, SUGP1, SUGP2, SUGT1, SUMF1, SUMF2, SUMO1, SUMO3, SUN1, SUPT3H,
SUPT4H1, SUPT7L, SUPV3L1, SURF1, SURF2, SURF6, SUSD6, SUV39H1, SUV39H2, SUZ12, SWAP70, SWI5, SWT1, SYAP1, SYF2, SYK, SYNCRIP, SYNJ1, SYNJ2BP, SYPL1, SYS1, SYVN1, SZT2, TAB1, TACC1,
TADA2A, TAF1, TAF10, TAF11, TAF12, TAF1B, TAF1C, TAF1D, TAF2, TAF3, TAF4B, TAF5, TAF5L, TAF6, TAF6L, TAF7, TAF8, TAF9, TAFAZZIN, TALDO1, TANK, TAP1, TAP2, TAPBP, TAPT1,
TARBP1, TARBP2, TARS2, TASL, TASOR, TASP1, TATDN1, TATDN3, TAX1BP1, TBC1D1, TBC1D10A, TBC1D10C, TBC1D13, TBC1D15, TBC1D19, TBC1D22A, TBC1D22B, TBC1D5, TBC1D8B, TBC1D9, TBCA, TBCC, TBCCD1, TBCD, TBCE,
TBCEL, TBCK, TBK1, TBL1X, TBL1XR1, TBL2, TBL3, TBP, TBPL1, TBX6, TCEA1, TCEAL9, TCEANC2, TCF12, TCHP, TCIRG1, TCP1, TDRD3, TECPR2, TECR, TEDC2, TEFM, TEN1, TENT2, TENT4B,
TENT5A, TEPSIN, TERF1, TERF2, TESK2, TESPA1, TEX10, TEX13B, TEX261, TEX30, TEX9, TFAM, TFB2M, TFE3, TFIP11, TFPT, TGDS, TGIF1, TGOLN2, TGS1, THADA, THAP1, THAP12, THAP2, THAP3,
THAP4, THAP7, THBS3, THEM6, THOC1, THOC2, THOC3, THOC5, THOC6, THUMPD1, THUMPD3, THYN1, TIAL1, TICAM1, TIGAR, TIGD2, TIGIT, TIMCC, TIMELESS, TIMM10, TIMM10B, TIMM13, TIMM17B, TIMM21, TIMM22,
TIMM23, TIMM44, TIMM50, TIMM8A, TIMM8B, TIMM9, TIMMDC1, TINF2, TIPARP, TIPIN, TIPRL, TIRAP, TJAP1, TJP2, TKFC, TLE3, TLE4, TLE5, TLK1, TLK2, TLN1, TLNRD1, TLR7, TM2D2, TM2D3,
TM9SF1, TM9SF3, TM9SF4, TMA16, TMA7, TMBIM4, TMCC3, TMCO1, TMED4, TMED5, TMED7, TMED9, TMEM116, TMEM126A, TMEM126B, TMEM127, TMEM128, TMEM129, TMEM131, TMEM131L, TMEM134, TMEM135, TMEM138, TMEM140, TMEM147,
TMEM14C, TMEM161A, TMEM161B, TMEM163, TMEM164, TMEM165, TMEM167A, TMEM167B, TMEM168, TMEM170B, TMEM179B, TMEM18, TMEM183A, TMEM184C, TMEM186, TMEM192, TMEM198, TMEM203, TMEM208, TMEM209, TMEM214, TMEM216, TMEM217, TMEM223, TMEM230,
TMEM234, TMEM238, TMEM242, TMEM245, TMEM258, TMEM260, TMEM263, TMEM39B, TMEM41A, TMEM41B, TMEM42, TMEM43, TMEM50A, TMEM59, TMEM60, TMEM63B, TMEM65, TMEM67, TMEM68, TMEM69, TMEM70, TMEM79, TMEM80, TMEM87A, TMEM87B,
TMEM88, TMEM97, TMF1, TMOD3, TMSB10, TMSB4X, TMX1, TMX2, TMX3, TMX4, TNF, TNFAIP1, TNFAIP8, TNFRSF13B, TNFRSF13C, TNFRSF14, TNFRSF1B, TNFRSF8, TNIP2, TNKS, TNKS2, TNPO1, TNPO2, TNPO3, TNRC6A,
TNRC6B, TOB1, TOB2, TOE1, TOGARAM1, TOLLIP, TOMM22, TOMM40, TOMM40L, TOMM5, TOMM6, TOMM7, TOMM70, TONSL, TOP1, TOP1MT, TOP2B, TOP3A, TOP3B, TOR1A, TOR1AIP2, TOR3A, TOX4, TP53BP1, TP53BP2,
TP53INP1, TP53RK, TP63, TP73, TPGS1, TPI1, TPP2, TPR, TPST2, TPT1, TRA2A, TRAF3, TRAF6, TRAF7, TRAIP, TRAK2, TRAPPC10, TRAPPC11, TRAPPC12, TRAPPC13, TRAPPC14, TRAPPC3, TRAPPC4, TRAPPC5, TRAPPC6A,
TRAPPC6B, TRIAP1, TRIB3, TRIM11, TRIM14, TRIM23, TRIM24, TRIM26, TRIM37, TRIM39, TRIM41, TRIM44, TRIM46, TRIM5, TRIM56, TRIM62, TRIP10, TRIP11, TRIP12, TRIP13, TRIP4, TRMO, TRMT1, TRMT10A, TRMT10C,
TRMT11, TRMT112, TRMT1L, TRMT2B, TRMT44, TRMT5, TRMT6, TRMT61A, TRMT61B, TRMU, TRNAU1AP, TRNT1, TROAP, TRPC2, TRPC4AP, TRPM7, TRPT1, TRRAP, TRUB1, TRUB2, TSC1, TSC22D2, TSEN15, TSEN2, TSEN34,
TSEN54, TSHZ1, TSLIG1, TSLIG3A, TSLIG3B, TSN, TSNAX, TSNAXIP1, TSPAN13, TSPAN3, TSPAN31, TSPAN32, TSPAN4, TSPYL1, TSPYL2, TSPYL4, TSR2, TSR3, TSSC4, TSSK6, TSTD2, TSTD3P, TTC1, TTC13, TTC14,
TTC17, TTC19, TTC21A, TTC27, TTC3, TTC33, TTC39B, TTC4, TTC5, TTC9C, TTF2, TTI2, TTK, TTLL4, TUBA1A, TUBA1B, TUBB4B, TUBB6, TUBD1, TUBE1, TUBG1, TUBGCP2, TUBGCP3, TUBGCP4, TUBGCP5,
TUBGCP6, TUFM, TUG1, TUSC2, TUT1, TUT4, TVP23B, TWF1, TWF2, TWNK, TWSG1, TXLNA, TXLNG, TXN2, TXNDC11, TXNDC12, TXNDC16, TXNDC17, TXNDC9, TXNL4B, TXNRD2, TYK2, TYMS, TYSND1, TYW1,
TYW2, TYW5, U2AF1L4, UBA1, UBA2, UBA3, UBA5, UBA52, UBA6, UBALD1, UBAP1, UBAP2L, UBB, UBC, UBE2A, UBE2C, UBE2E3, UBE2F, UBE2G1, UBE2H, UBE2K, UBE2M, UBE2Q1, UBE2Q2, UBE2R2,
UBE2S, UBE2T, UBE2V2, UBE2W, UBE3A, UBE3C, UBE4A, UBFD1, UBIAD1, UBL4A, UBL5, UBL7, UBLCP1, UBN1, UBN2, UBOX5, UBQLN1, UBQLN4, UBR1, UBR2, UBR7, UBTD1, UBXN1, UBXN2A, UBXN2B,
UBXN4, UBXN7, UCHL3, UCK1, UCKL1, UEVLD, UFC1, UFL1, UFM1, UFSP2, UGP2, UHMK1, UHRF2, UIMC1, UNC119, UNC119B, UNC45A, UNC50, UNK, UNKL, UPF2, UPF3B, UPRT, UQCC1, UQCC4,
UQCC5, UQCR10, UQCR11, UQCRB, UQCRC1, UQCRC2, UQCRFS1, UQCRQ, URB1, URB2, URGCP, URI1, URM1, UROS, USB1, USE1, USF1, USF3, USO1, USP1, USP12, USP14, USP15, USP16, USP19,
USP20, USP21, USP24, USP25, USP3, USP30, USP31, USP32, USP34, USP39, USP4, USP40, USP42, USP44, USP45, USP47, USP54, USP6NL, USP8, USP9X, USPL1, UTP14A, UTP14C, UTP15, UTP18,
UTP20, UTP23, UTP25, UTP4, UTP6, UVRAG, UXT, VAC14, VAMP2, VAMP3, VAMP4, VAMP8, VAPA, VBP1, VCPIP1, VCPKMT, VDAC1, VDAC3, VEZT, VGLL4, VHL, VIPAS39, VKORC1L1, VMA12, VMA21,
VMA22, VMAC, VPS11, VPS13A, VPS13B, VPS16, VPS18, VPS25, VPS26A, VPS26B, VPS26C, VPS29, VPS33A, VPS33B, VPS35, VPS35L, VPS36, VPS37A, VPS37B, VPS41, VPS45, VPS4A, VPS50, VPS51, VPS52,
VPS53, VPS54, VPS72, VRK1, VRK2, VRK3, VTA1, VTI1A, VTI1B, WAC, WAPL, WARS2, WAS, WASF2, WASHC1, WASHC4, WASHC5, WASL, WBP2, WBP4, WDCP, WDFY4, WDHD1, WDPCP, WDR1,
WDR12, WDR18, WDR24, WDR26, WDR27, WDR3, WDR33, WDR36, WDR37, WDR4, WDR44, WDR45, WDR46, WDR5, WDR53, WDR55, WDR59, WDR5B, WDR62, WDR7, WDR70, WDR73, WDR74, WDR75, WDR76,
WDR77, WDR89, WDR91, WEE1, WHAMM, WHR1, WIPF2, WNK1, WNT16, WRAP73, WRN, WRNIP1, WSB1, WSB2, WTAP, WWP1, WWP2, XAB2, XIAP, XPC, XPNPEP1, XPO4, XPO5, XPO6, XPO7,
XPR1, XRCC1, XRCC2, XRCC4, XRCC6, XRN1, XRN2, XRRA1, XXYLT1, YAE1, YAF2, YARS1, YARS2, YBEY, YDJC, YEATS2, YEATS4, YIPF3, YIPF4, YIPF5, YIPF6, YJU2, YJU2B, YKT6, YME1L1,
YOD1, YTHDC1, YTHDF1, YTHDF3, YWHAE, ZBED4, ZBTB14, ZBTB17, ZBTB2, ZBTB22, ZBTB24, ZBTB26, ZBTB33, ZBTB34, ZBTB39, ZBTB41, ZBTB43, ZBTB44, ZBTB45, ZBTB48, ZBTB49, ZBTB6, ZBTB7B, ZBTB9, ZC3H10,
ZC3H12A, ZC3H12C, ZC3H13, ZC3H15, ZC3H3, ZC3H4, ZC3HAV1, ZC3HC1, ZCCHC10, ZCCHC17, ZCCHC4, ZCCHC7, ZCCHC8, ZCCHC9, ZCRB1, ZDHHC12, ZDHHC13, ZDHHC16, ZDHHC21, ZDHHC24, ZDHHC3, ZDHHC4, ZDHHC5, ZDHHC6, ZDHHC7,
ZDHHC8, ZDHHC9, ZEB1, ZFAND2A, ZFAND2B, ZFAND3, ZFAND6, ZFC3H1, ZFP3, ZFP36, ZFP36L1, ZFP36L2, ZFP62, ZFP91, ZFPL1, ZFPM1, ZFR, ZFYVE19, ZFYVE26, ZFYVE27, ZGRF1, ZHX1, ZKSCAN3, ZKSCAN5, ZKSCAN8,
ZMAT2, ZMAT3, ZMAT5, ZMPSTE24, ZMYM1, ZMYM2, ZMYM3, ZMYM4, ZMYM5, ZMYND19, ZNF106, ZNF12, ZNF142, ZNF143, ZNF148, ZNF169, ZNF175, ZNF18, ZNF180, ZNF189, ZNF202, ZNF207, ZNF212, ZNF213, ZNF219,
ZNF22, ZNF236, ZNF239, ZNF24, ZNF260, ZNF263, ZNF266, ZNF267, ZNF274, ZNF275, ZNF280B, ZNF280C, ZNF280D, ZNF281, ZNF292, ZNF3, ZNF319, ZNF322, ZNF326, ZNF329, ZNF335, ZNF346, ZNF383, ZNF394, ZNF395,
ZNF397, ZNF398, ZNF407, ZNF408, ZNF410, ZNF414, ZNF426, ZNF428, ZNF436, ZNF446, ZNF451, ZNF473, ZNF48, ZNF496, ZNF507, ZNF511, ZNF512, ZNF512B, ZNF513, ZNF518A, ZNF519, ZNF526, ZNF560, ZNF565, ZNF566,
ZNF593, ZNF595, ZNF606, ZNF608, ZNF609, ZNF613, ZNF627, ZNF628, ZNF638, ZNF644, ZNF646, ZNF664, ZNF665, ZNF668, ZNF672, ZNF687, ZNF688, ZNF689, ZNF7, ZNF707, ZNF717, ZNF746, ZNF770, ZNF771, ZNF777,
ZNF780A, ZNF780B, ZNF790, ZNF799, ZNF800, ZNF830, ZNF839, ZNF865, ZNF878, ZNFX1, ZNG1A, ZNHIT1, ZNHIT2, ZNHIT3, ZNHIT6, ZNRD2, ZNRF1, ZNRF3, ZPR1, ZRANB1, ZRANB2, ZRANB3, ZRSR2, ZRSR2P1, ZSCAN12,
ZSCAN21, ZSCAN22, ZSCAN25, ZSCAN26, ZSCAN29, ZSWIM3, ZSWIM7, ZSWIM8, ZUP1, ZW10, ZWILCH, ZWINT, ZXDC, ZYG11B, ZZEF1, ZZZ3
